PMC4751644 F1
Homo sapiens, Enrichr library PFOCR Pathways 2023

Study: PMC4751644
Set type: genes read from a pathway figure of a published paper
Resource: https://pfocr.wikipathways.org/

Genes (13):
TSC2 TSC1 BDNF PDK1 MECP2 NF1 MTOR PTEN DEPTOR RHEB ERBB4 RICTOR FMR1
